# HYPOTHYROIDISM

Organism: Homo sapiens
Source: Enrichr library GWAS Catalog 2025
Set type: genes mapped to variants associated with a trait
Resource: https://www.ebi.ac.uk/gwas

Genes (58):
- ATXN2 (ataxin 2)
- BACH2 (BACH transcriptional regulator 2)
- BRAP (BRCA1 associated protein)
- C1QTNF6 (C1q and TNF related 6)
- CAPZB (capping actin protein of muscle Z-line subunit beta)
- CCL2 (C-C motif chemokine ligand 2)
- CDH13 (cadherin 13)
- CTLA4 (cytotoxic T-lymphocyte associated protein 4)
- ERBB3 (erb-b2 receptor tyrosine kinase 3)
- FMNL1 (formin like 1)
- FOXA2 (forkhead box A2)
- FOXE1 (forkhead box E1)
- GOT1 (glutamic-oxaloacetic transaminase 1)
- HECTD4 (HECT domain E3 ubiquitin protein ligase 4)
- HLA-B (major histocompatibility complex, class I, B)
- HLA-C (major histocompatibility complex, class I, C)
- HLA-DQA1 (major histocompatibility complex, class II, DQ alpha 1)
- HLA-DQA2 (major histocompatibility complex, class II, DQ alpha 2)
- HLA-DQB1 (major histocompatibility complex, class II, DQ beta 1)
- HLA-DRB1 (major histocompatibility complex, class II, DR beta 1)
- HLA-DRB5 (major histocompatibility complex, class II, DR beta 5)
- ICOS (inducible T cell costimulator)
- IGFBP5 (insulin like growth factor binding protein 5)
- INSR (insulin receptor)
- MICOS10 (mitochondrial contact site and cristae organizing system subunit 10)
- MTF1 (metal regulatory transcription factor 1)
- NAA25 (N-alpha-acetyltransferase 25, NatB auxiliary subunit)
- NKX2-3 (NK2 homeobox 3)
- NR3C2 (nuclear receptor subfamily 3 group C member 2)
- NRG1 (neuregulin 1)
- PDE10A (phosphodiesterase 10A)
- PDE8B (phosphodiesterase 8B)
- PHTF1 (putative homeodomain transcription factor 1)
- PTPN11 (protein tyrosine phosphatase non-receptor type 11)
- PTPN22 (protein tyrosine phosphatase non-receptor type 22)
- RPS26 (ribosomal protein S26)
- RSBN1 (round spermatid basic protein 1)
- RTKN2 (rhotekin 2)
- SACS (sacsin molecular chaperone)
- SAMD5 (sterile alpha motif domain containing 5)
- SASH1 (SAM and SH3 domain containing 1)
- SH2B3 (SH2B adaptor protein 3)
- SNTG2 (syntrophin gamma 2)
- SPATA13 (spermatogenesis associated 13)
- SSTR4 (somatostatin receptor 4)
- TEX47 (testis expressed 47)
- TG (thyroglobulin)
- TNFRSF19 (TNF receptor superfamily member 19)
- TNP1 (transition protein 1)
- TPO (thyroid peroxidase)
- TRMO (tRNA methyltransferase O)
- VAV3 (vav guanine nucleotide exchange factor 3)
- VEGFA (vascular endothelial growth factor A)
- XPA (XPA, DNA damage recognition and repair factor)
- ZBTB10 (zinc finger and BTB domain containing 10)
- ZDHHC21 (zDHHC palmitoyltransferase 21)
- ZNF365 (zinc finger protein 365)
- ZNF804B (zinc finger protein 804B)
